Organism: Drosophila melanogaster
Source: Gene Ontology annotations
Aspect: biological process
Evidence codes: IBA biological aspect of ancestor; IEA electronic annotation; IGI genetic interaction; IMP mutant phenotype; ISS sequence or structural similarity; NAS non-traceable author statement

Genes annotated directly (20):
- aPKC (atypical protein kinase C): involved in, IMP PMID:19375318; NAS PMID:20392741; IEA
- baz (bazooka): involved in, NAS PMID:20392741
- crb (crumbs): involved in, IMP PMID:2344615; IMP PMID:29084199; IEA
- Dg (Dystroglycan): involved in, IMP PMID:17355978
- dlg1 (discs large 1): involved in, NAS PMID:32414916
- Exo84 (Exocyst 84): involved in, IMP PMID:19567473
- fy (fuzzy): involved in, IMP PMID:9374400
- fz (frizzled): involved in, IMP PMID:2493583; IEA
- fz3 (frizzled 3): involved in, IMP PMID:10498678
- kay (kayak): involved in, IGI with mir-1 PMID:21497762; IMP (results in development of cardioblast) PMID:21497762
- l(2)gl (lethal (2) giant larvae): involved in, NAS PMID:32414916
- Lap1 (Lap1): involved in, ISS
- mir-1 (mir-1 stem loop): involved in, IMP PMID:21497762
- par-6 (par-6): involved in, NAS PMID:20392741
- Pi3K59F (Phosphatidylinositol 3-kinase 59F): involved in, IGI with Lkb1 PMID:29084199
- pk (prickle): involved in, IMP PMID:12015986
- ric8a (ric8a): involved in, IMP PMID:16228010
- scrib (scribble): involved in, NAS PMID:32414916
- sn (singed): involved in, IMP PMID:19592575; IBA
- Vps15 (Vacuolar protein sorting 15): involved in, IGI with Lkb1 PMID:29084199

Genes annotated directly: involved in, IBA (8):
- dgo (diego)
- fry (furry)
- Rac1 (Rac1)
- Rac2 (Rac2)
- Ras64B (Ras oncogene at 64B)
- RhoBTB (Rho-related BTB domain containing)
- RhoL (Rho-like)
- trc (tricornered)

Genes annotated directly: involved in, IEA (4):
- Cad74A (Cadherin 74A)
- Cad88C (Cadherin 88C)
- kug (kugelei)
- shg (shotgun)

Complexes and other annotated entities (2):
- PAR cell polarity complex: involved in, NAS PMID:20392741
- Scribble cell polarity complex: involved in, NAS PMID:32414916

Further genes annotated to more specific terms (174):
wake 14-3-3zeta par-1 Klp10A CadN2 hop peb Vhl Slik nej RhoU cv-c smog parvin Klp68D aurA Patj mael ara Tak1 Vps25 Rok Shc Lis-1 mago
ro DCTN2-p50 grh Cdc42 sano Jra Frl stan frtz sdt Dlish Tbcd tws jvl ctp Dys Cbl heph Vps4 Pfdn2 spoon Pcyt1 Rbsn-5 ana2 Arl2
mts Khc trol CG45105 scaf Dp aos Csk Abi cta S csw nudE sty slmb sgg Rab6 bdg Zif gkt sds22 capt lola sktl Pi4KIIIalpha
Sgt1 Parp1 Shrm hbs Moe Apc pnt mud Klp64D spn-F aop 14-3-3epsilon Rala Dhc64C Egfr Rab5 dachs Chc nod grk nmo sca TSG101 caup Elp6
Raf htt Kap3 sqh sff msk egh upd1 Eb1 CG6664 spi mirr mwh bsk cno Galphai p47 Vang Rap1 btz Gbeta13F ds Tbcb AnxB9 ec
fj Apc2 loco Mtl BicD brn dsh DCTN1-p150 lig chb Pka-C1 mgr Lkb1 svp p130CAS cnc Cont ft Rab11 egl Abl N rib Shark pins
msps tsr Rho1 fw Ggamma1 twy AMPKalpha Ras85D asp alc CadN orb Pka-R1 sqd osk Ran yrt Syx7 rin awd gukh CG42383 Khc-73 Dred

GO term: establishment or maintenance of cell polarity
Any cellular process that results in the specification, formation or maintenance of anisotropic intracellular organization or cell growth patterns.
Identifier: GO:0007163
Parent terms: is a cellular process
Child terms with annotated genes: establishment or maintenance of polarity of embryonic epithelium (6); establishment or maintenance of polarity of follicular epithelium (29); establishment or maintenance of polarity of larval imaginal disc epithelium (5); establishment of cell polarity (59); maintenance of cell polarity (19); establishment or maintenance of cytoskeleton polarity (47); establishment of ommatidial planar polarity (57); establishment or maintenance of neuroblast polarity (13); establishment or maintenance of bipolar cell polarity (35); establishment or maintenance of monopolar cell polarity (12); establishment or maintenance of cell polarity regulating cell shape (3)
